Organism: Homo sapiens
Source: Enrichr library Achilles fitness
Set type: genes whose shRNA knockdown changes the fitness of a cancer cell line more than in other lines
Resource: http://www.broadinstitute.org/achilles

Fitness increased (43):
ANXA8 ANXA8L1 ARF4 ARHGEF15 AVIL CAPS2 CDO1 CHRNB2 DDX17 EPS15 ETV6 FGF12 GLYCTK GPR143 HIVEP1 INPP5A LPP MDC1 MED19 MORC1 MYEF2 PLA2G3 PLAAT1 PLCB3 POU4F3
PPP2CA PPP3CA PRMT6 RHOG SALL1 SEC62 SLC30A7 SLC30A8 SLC37A1 SULT1C4 TUBA3D TUBA3E WDR83 YBX1 ZIC5 ZNF398 ZNF420 ZNF556

Fitness decreased (99):
FGD5, S100A7A, NUDT11, MSANTD2, SRY, BCAP29, NUMBL, CETN3, PSMC4, HRK, BRMS1, GPN3, CHRNA4, CWC22, PSMB5, PIN1P1, MPG, RPL34, FUBP1, DDX19B, MRM3, PPP1R2, TP73, METAP2, MED14,
LSM6, ITGB3BP, TCN2, HSDL2, TNPO3, TUFT1, UCK2, MBOAT7, WDR90, PPP1R8, TAF8, ADGRG6, ACO2, FZD8, PMPCB, NR4A3, ARHGEF1, SRGAP2, ARHGDIG, UBE2L3, FBN2, TRIM49D2, TCL1A, POLR2K, GPS1,
ADAM21, RAB31, EHBP1, NIFK, NUDT10, TCF3, ADH1B, RRAGA, HCFC2, RNF20, USP40, OR7G2, RNASE4, PTENP1, IRX3, CLDN18, TRIM48, TRIM6-TRIM34, MMP14, IL1RAP, STK17A, EIF2B3, PIR-FIGF, CCNJ, CRYBB2,
SERPINA4, SLC51B, PCDHB9, NR2F6, CD99, CHRNB1, POLR3B, PDLIM5, ZNF107, COX8A, TP53BP1, KRT1, ADORA1, PAK1IP1, GLRX2, TRIM53AP, PTEN, TRIM34, MAX, RERG, SMPDL3A, POP5, NELL2, PCDHB4

Gene list: KYSE450-oesophagus
